Organism: Canis lupus familiaris
Source: Gene Ontology annotations
Aspect: molecular function
Evidence codes: IEA electronic annotation

Genes annotated directly (2):
- APEH (acylaminoacyl-peptide hydrolase): enables, IEA
- GGH (gamma-glutamyl hydrolase): enables, IEA

Further genes annotated to more specific terms (7):
ASRGL1, GGT1, GGT5, GGT7, PGPEP1, PGPEP1L, TRHDE

GO term: omega peptidase activity
Catalysis of the cleavage of non-standard peptide bonds releasing substituted amino acids such as pyroglutamate or cleave isopeptide bonds, such as many deubiquitinating enzymes.
Identifier: GO:0008242
Parent terms: is a peptidase activity
Child terms with annotated genes: leukotriene-C(4) hydrolase activity (1); beta-aspartyl-peptidase activity (1); pyroglutamyl-peptidase activity (3); gamma-glutamyl-peptidase activity (1); glutathione gamma-glutamate hydrolase (3)
